GO term: prostaglandin H2 endoperoxidase reductase activity
Species: Homo sapiens
Database: Gene Ontology annotations
Description: Catalysis of the reaction: prostaglandin F2alpha + NADP+ = prostaglandin H2 + NADPH + H+.
Identifier: GO:0036130
Synonyms: PGH2 9,11-endoperoxidase; PGH2 9-,11-endoperoxide reductase
Parent terms: is a oxidoreductase activity, acting on the CH-OH group of donors, NAD or NADP as acceptor
Aspect: molecular function
Evidence codes: EXP inferred from experiment; IDA direct assay; IEA electronic annotation

Genes annotated directly (3):
- PRXL2B (peroxiredoxin like 2B): enables, IEA
- AKR1B1 (aldo-keto reductase family 1 member B): enables, IDA PMID:19010934; IEA
- AKR1C3 (aldo-keto reductase family 1 member C3): enables, EXP PMID:15047184; EXP PMID:19010934; IEA
